# Endothelial cell, Intestine, Colorectal Cancer

Organism: Mus musculus
Source: CellMarker 2.0
Tissue: Intestine
Condition: Colorectal Cancer

Marker genes (1):
- Pecam1 (platelet/endothelial cell adhesion molecule 1): experiment (PMID 34883119)

Cell Ontology: CL:0000115
Papers: The Origin and Contribution of Cancer-Associated Fibroblasts in Colorectal Carcinogenesis. Gastroenterology 2021 (PMID 34883119)
